Transcription factor: GPIHBP1 (glycosylphosphatidylinositol anchored high density lipoprotein binding protein 1) (part 2 of 3)
Species: Homo sapiens
Database: TFLink, small- and large-scale evidence

Targets, continued:
SNRPD1, ZFYVE1, RAB23, STUB1, STAG1, NAA40, ABCG5, ACAD11, EIF4G1, KCTD19, TEX14, TTL, STAT3, MBTPS2, MON1B, MTBP, RPUSD2, ZNF615, STARD5, IL5RA, RPN1, CNOT9, OLA1, PIM3, PRKCE,
GANC, ZNF780A, SUSD1, ATXN7, MAML1, CENPH, RBM4B, MNX1, AVPI1, SAXO1, UTP25, DIXDC1, EXO5, NPW, ST13, ISOC1, ATF7-NPFF, SUSD6, EPC1, BAG4, DR1, GNAT2, FBXW9, BYSL, RPL8,
KDM8, TMEM267, NFKBIL1, SF3B6, PLCB3, BRINP1, GSK3B, TAF1B, KISS1R, SERPINF2, CEBPD, TCERG1, RERE, RBM18, SETD6, NELFB, BTG3, HNRNPU, DENND6B, TDRD3, PSME1, BROX, DCP2, ABCB10, PITPNC1,
KATNB1, CFAP96, VWA7, POLR2L, DNAH7, DDX47, ATP8B2, YY1AP1, ZNF17, SPAG4, OAZ2, RPL17-C18orf32, AVEN, TMEM51, USP6NL, BIRC3, TMSB10, LMAN2, KLF16, PRR3, SDAD1, CEMP1, MYH9, UBE2M, TUBG1,
SERPINI1, WDR75, ACP2, BCLAF1, UBE3C, SBNO1, FOXN3, LRP3, OGA, TMEM138, LCK, FAM174C, NEK8, NDUFB10, USP24, GPR146, EXOC2, ZNF461, ADAMTS4, GIPC1, STK4, ATP6V0D1, PLEKHH3, SLC60A2, ATL2,
ZNF7, USP27X, RAB32, SSBP1, KATNBL1, PGAM1, ALKBH1, TFG, COXFA4, METAP1, OTOP2, ASB3, SNX7, TSN, TMEM214, EXD2, FANCG, EFCAB7, LMBR1, PPP1R13L, AOX1, LIG4, AGTRAP, LAMA5, EEIG2,
IL4I1, SLC22A4, EXOSC10, TSSC4, KPNA5, DSG2, GINM1, ELP5, TRPM4, UBE2H, ABHD13, PRELID2, EPHX2, RBBP7, TPRG1L, RBM48, C5orf34, KPTN, RPN2, KYAT3, SPTSSA, ESYT1, ZNF865, RPL11, SERPINB1,
DGCR2, PTPN12, CYP20A1, SLC25A42, TMEM256-PLSCR3, POGZ, DDRGK1, ZNF329, IGSF23, SPTLC2, STRN, SMURF1, UQCC2, TRAPPC1, HERC5, HSPA1A, TMEM14A, DOP1A, NUMA1, ZNF121, TCOF1, MEF2A, MTCH2, SP4, ZNF512,
GAPVD1, BAIAP2, PHETA1, TAF3, SRSF9, AQP11, INPP5D, DESI1, GIT1, DENND4B, NARS2, GNG7, CBX2, SRF, MZT2A, ZDHHC20, DAPK3, ZFYVE21, BRAF, CHTF8, IDH3B, MFN1, TNFAIP8, ABCF3, CCDC57,
DGKA, ANKRD49, ORC6, DNTTIP1, RAB11FIP1, APOC2, NFKBIA, WDR45B, TMTC2, IGF2BP1, TPT1, CLNS1A, TMEM182, DEPTOR, CNKSR3, DNAJC13, NAXD, YTHDF2, RXFP4, RBMXL1, RNF121, UQCC6, RECQL5, CEP55, AMDHD2,
PMS2, NDUFA7, ZNF236, C2orf76, VPS29, UEVLD, SKP1, METTL2A, MRPS26, CHCHD6, ZNF548, UPP1, C1RL, PCGF5, POGLUT1, CLIC1, SLC35D2, SAMD4A, HCFC2, TPP2, PUF60, ADSS1, TMEM223, TJAP1, TRIM71,
SERPINA10, LSG1, ACY3, MDP1, DLST, SLC41A2, TNFRSF10D, NDUFB6, ZC3H10, TMEM43, ADO, HBQ1, GALT, RMND1, MEIS2, PSMC6, TIMMDC1, RCL1, FANCE, POMP, ACVR2A, BHLHE40, RND1, RBPMS, FAHD1,
RAD52, MRRF, UBE2T, NMB, TRNT1, INCA1, PRPF40A, DNLZ, SLC66A3, VPS26A, RIC1, TPM1, ASB16, ATP5IF1, PHF20, SMIM15, GEMIN6, CIRSR, SLC25A14, TBC1D4, PPP2R5E, ARMC2, LPXN, PMEL, ATP13A4,
TUBGCP3, AKAP17A, NANOS1, B3GNT3, MBIP, STX5, FBXL5, UBQLN4, ARMC9, IKZF4, GALK2, ARSK, ZNF14, TIPRL, FAM227B, H2AC6, KTI12, C3orf86P, SETDB2, METTL15, ANKRD6, TSC2, NDUFB9, KCTD5, HMG20A,
UBAP1, ANKRD42, VPS50, ATPSCKMT, GPLD1, KDM4B, RORB, XPO5, ATP11B, CFAP36, TMEM147, NT5M, GSTZ1, LIN54, ING5, WWC1, ZNF44, PPFIA3, JTB, LZIC, DNAJA1, HRH3, BLOC1S6, TIMM10B, KIAA0586,
NOL11, ERI3, PES1, CCDC61, SHC1, ENDOG, PLGRKT, PPP2R3C, TM2D2, GPR158, LSM14A, NCDN, YDJC, STMN3, AP5Z1, C1QTNF6, SMCR8, ABHD17B, TRIM66, RGS12, UCHL3, FBXW11, HNF4A, EAF2, TMEM69,
PLPP6, EMC6, MANBAL, DCAF4, NAA20, AHSA2P, SCP2, CALM2, ACTN4, DYNLL2, FOSL1, MX2, ZNF619, ARFIP1, TAF12, SHMT2, ODC1, POMT1, MLLT6, TMEM129, HSPA4, CUL2, SSRP1, MFAP1, UMAD1,
SFT2D3, PPFIA1, COG4, LSM7, FAM222A, SLC49A4, HDGF, GDF9, ABHD14A-ACY1, FN3KRP, PREP, TAP1, RPL39, ZNF226, ASNSD1, TAMM41, TXNDC16, WRAP53, POP1, IRGQ, TFRC, RBMX, CHFR, PCSK7, ADD1,
QPCTL, HMGB1, TMEM79, POFUT1, CCDC3, COX15, PPP2R5B, TRAPPC5, NOM1, EMSY, UPRT, ACLY, TTPAL, LCOR, LIMK2, HELZ2, YME1L1, DTYMK, GLRA1, TYW5, MOB1A, ANKRD39, GTF3C4, PRRC1, AARS1,
HMGA2, PA2G4, LMNTD2, SND1, HERC1, ZSCAN30, NCLN, WDR3, TRABD2B, DNAJC11, MRPS9, CPSF4, XRN2, LRRIQ3, ICAM1, RRP9, ABITRAM, CXCR6, IL17RB, RNF115, RMC1, HARBI1, HMGN4, SNRNP48, EVPL,
SMC1A, SREBF1, SLC2A14, RBM45, GSDMA, THAP4, TMEM116, TNPO3, LUZP1, PPM1J, PTPN3, CWC22, PMPCA, DGKQ, BATF2, ZPR1, NAA30, ECSIT, TMEM268, PPIF, LIPT2, YLPM1, MNAT1, RHOD, SPC24,
ISCA2, ZNF789, SWSAP1, HMGXB4, NSUN2, ZDHHC7, SH2B3, PABPC1, CCSER2, FABP1, TIGD4, PQBP1, LRRC58, ATP6V0A1, VMA12, BTBD8, KLLN, RAB10, LAMTOR5, ADSL, SMIM12, OGFOD3, PLAG1, XPC, ACVR1B,
CDK5R1, POLRMT, MACO1, CYB561A3, PARP2, GFOD2, PARP4, PXMP2, NUDCD3, UBR7, RPS19, TRMT61A, ZNF345, PTPRS, PAAT, ZFP14, ACSL5, SWAP70, FTSJ1, SNX6, TSPAN17, KBTBD8, RAP2A, NSMCE4A, CHCHD10,
FASTKD2, PDIA4, KIF23, DYNLT3, FAM76A, GPR157, METTL25, TAF1D, ZBTB1, DCAF16, RIOK3, PSMB7, TAOK1, FYTTD1, P2RY2, SIRT1, HS3ST5, FHOD1, APBB2, TOMM22, RPL7L1, ALKBH3, TBK1, TFDP2, EIF2AK2,
HSDL2, CLDN6, LAMTOR2, PARPBP, KPNA3, C20orf96, ARPC1A, NOL6, PRKAR1B, PTPN21, NAA80, POMK, UBE3D, CBLN3, DENND5A, CCDC28A-AS1, CATSPERD, NID1, STMP1, PDSS2, H2AC4, SH3D19, EARS2, ZFP91-CNTF, RBL1,
IGHMBP2, AGMAT, CHUK, PSPH, REX1BD, ECE1, UBXN4, LURAP1L, SLC35G6, BTF3, ZRANB2, SRR, FAM222B, ZCCHC7, LRP2BP, C11orf71, SEH1L, RAB11FIP5, XPOT, ZNF561, KCNH7, PIKFYVE, CDK4, GTF2H3, DDX54,
CNOT3, RTTN, REXO4, CHURC1-FNTB, RFXAP, GLO1, ZC3H13, EEF1B2, RBM17, RBP5, TGDS, TBC1D12, CENPP, FAN1, MEIG1, LRRC45, BPNT2, FOXN2, HBP1, BET1L, TNNI3K, PCLAF, ENDOV, SLC16A6, SOX12,
ZBTB43, POLN, INSR, VMA22, TMEM14C, ATP5F1B, MRTFB, BAG1, CCNT1, QTMAN, CREM, RNF185, DHRS1, NPHP3, MMACHC, EXTL1, RBBP4, ZNF350, SERAC1, BRSK1, ZFP36L2, STX7, RPL18A, CDC6, ASB4,
POLR2K, HAL, RIMOC1, ASF1B, ATP6V1G1, CX3CL1, ATP5F1E, SULT6B1, RSU1, MAPK11, SOCS4, C19orf47, RABL6, UBE2Q2, AP3M2, MAX, MTERF4, TCF25, DENND1A, SYNJ2BP-COX16, GHDC, CNTNAP5, INTS3, MAZ, MAML3,
PPP2R5C, TBC1D23, ZNF579, AGO2, G6PC3, NGLY1, ADRA1A, TSLIG3A, CPS1, LUC7L3, NAE1, USP42, MCPH1, ZWILCH, DRC10, OSGEPL1, RNF146, CWC27, STKLD1, SEM1, FCSK, SKI, RAMAC, SNX21, CCDC191,
PTPMT1, NEURL2, SLC16A3, NUP58, AGXT, HSD17B11, SNRPE, SEMA6A, CDIPT, PPP4C, DMAC2L, AFG3L2, TICRR, AMD1, IRF2BPL, CLCN2, ZMIZ1, CAMSAP3, VSIG10, SLC31A1, ZNF784, LSR, SNRNP70, TMEM175, ITK,
LARS1, ZNF362, TRIM46, VRK3, CALM1, UFD1, PRRT1, ZNF343, ILF3, EIF3M, ZNF404, CCNB1IP1, TMED7, COPG2, RHEB, ZNF408, ZNF799, TMEM87A, CIT, NEIL1, ZNF263, OSBPL11, C18orf32, ELOC, MANF,
SH2D5, BCKDK, FOXJ1, AMH, THTPA, ZNF449, ITCH, TRAPPC10, CCDC88A, IL17RA, COX6B1, TRIM33, OTUD7B, STOML1, UVRAG, LCMT1, MATCAP1, ENTPD6, PEAK1, MYL6, BECN1, NOC3L, GTF2E1, AIMP1, NUDT4,
PLIN3, B4GALT2, PLCXD1, SNX25, MIEF2, LRP10, GZF1, ARL1, MUC5B, MAN1A1, MTREX, MSH5, HEATR6, MTF2, YIPF2, FASTKD3, MAIP1, ZSWIM3, BAK1, ZSWIM8, LACTB2, DRC3, TFE3, IFT140, TMEM68,
PIK3IP1, EBI3, B4GALT5, TRA2A, POLR3B, NUS1, DVL2, ENOSF1, GPATCH4, CFAP68, SYCE3, YWHAQ, UBC, TYW3, ZBTB44, RBM34, EP400, DVL1, TUT1, NT5DC2, IGFBP1, DCTN1, TRAF2, STT3B, KIF15,
BCKDHA, AHCY, MTARC1, TMEM14B, SF3B5, UBE2W, ZNF709, COPE, LEMD2, SFT2D2, XPNPEP3, WDR81, PDHB, SMARCA1, SMC2, USP12, CDC20, BRCA2, MRPS2, INKA1, CCHCR1, PLEKHH1, EMP2, PDCD6, CIB1,
BLOC1S4, UBE2R2, SPEN, USP15, ZNF654, DDIT3, TESK2, F3, CDKAL1, EML6, KDM2A, CHDH, MAPRE2, AGFG1, ADAM10, RRAGC, CDK17, SNAPC3, STX16, ARHGAP1, PPP4R3B, LSM8, CEP126, CSNK1G2, SCFD2,
ANKRD13C, PEF1, COMMD8, ZNF600, NVL, LEMD3, SNAPC4, SKA3, PPP5D1P, ATP5MC1, AURKA, SARAF, AFG1L, RABEPK, KIF18A, MLKL, IRF1, SLC7A6, SNAPC5, MAPKAP1, AHNAK2, LPCAT3, EIF2B2, SECISBP2, C11orf65,
DYNLT2, RAPGEF6, FBXO17, RSBN1L, TMEM131, EFNA4, ARPC3, SLC25A39, ACTR5, WNT2B, ZNF224, PKM, QRSL1, SDC1, LRRC8A, TMBIM4, PTPN4, MED27, TF, DCPH1, TLNRD1, ANKRD54, FARSB, RTRAF, SMARCA4,
TSPAN4, CCNJL, RASSF4, GRIK2, KIAA0825, PPP5C, PDCD2, PHAF1, SHLD2, STARD4, SMC3, RTN3, ERGIC2, ISG15, TAS2R14, RPS11, PKN3, ACTL6B, LRP1, NUCKS1, ARHGAP21, CWF19L1, FANCL, GNB1L, DBR1,
MITD1, ESS2, ERCC3, MLLT1, ATP13A2, ANKRD40, CTDSPL2, POLE4, PPA2, SLC38A3, ACACA, ERMAP, MED4, BLOC1S1, PI4K2B, HSCB, OGFR, ZNF670, DRG1, NUFIP2, OBI1, MASTL, L3HYPDH, APPL1, ABRAXAS2,
FAM161B, RAB3GAP2, FGFRL1, TXNDC11, KCNS2, MFN2, EXOC1, NUDT7, CDH2, SKA2, CHCT1, LETM1, FBXO34, PIP4K2C, PRKAR2A, ODAD4, CFAP69, SPATA17, EPN1, ABHD14B, FAM227A, SIK2, ACTN3, KLF10, MRPS27,
GOLT1B, GABARAP, EXOC3, TMEM178B, ITPRIPL2, P2RX6, CADPS2, KIF2A, CEP290, PGAP4, TIMM10, RANBP3, RIOX1, FAM199X, USF1, ETF1, WNK4, GRIN2C, CHRNA4, FRS3, CTDSP2, L2HGDH, RAVER2, TICAM1, ARL5B,
PTEN, RPRD1B, DCTN5, CHMP4A, KMT2D, SYNGAP1, LLGL1, SHLD1, FAM117B, NFE2L3, FBXL13, NUP43, EFHB, CLK1, SLC29A3, FAM76B, FZD1, FRA10AC1, FKBP10, PLS3, TBCEL, CES2, IFT25, ARMC7, ZBTB24,
BTG2, MPHOSPH10, ABTB2, POLR3C, HIGD2B, RHOB, ZCCHC8, PTPRH, ZNF442, SCAMP4, IDH3A, CLTB, PEAR1, LRIG2, NEDD4L, ZNF184, ZSWIM4, HSF4, EVI5L, NKX3-2, KIAA0319, ISG20L2, ZC3H3, ACACB, SOCS3,
ZNF823, SEPHS1, UACA, FGA, NIPSNAP2, ABHD15, ACOX3, ZNF101, ZSWIM6, ZNF33B, PGBD1, PPARG, PHPT1, PRDM4, MRM3, TOB2, ALG9, RHOT1, SAT1, ENOPH1, MUC1, LMBR1L, IPPK, ZBTB12, KIF5B,
UBE4A, NBEAL1, VWA8, FHIP1B, MAP2K6, NAA15, PRPF40B, CLCN6, FBXL12, DONSON, SOAT1, PYY, SPECC1, CNOT12, TMEM198, ATP5PF, USP34, PHF21A, RNF43, NRAS, CYREN, KCNG3, PABPC1L, RAB3A, PCNX3,
TMEM45A, KPNA4, MAT1A, C12orf43, TARS1, CORO2A, PPP1R8, CCDC68, QRICH1, HSD11B2, NGDN, TIA1, MYO7A, ATAD2B, ABCF1, WDTC1, PTDSS2, CYB5R5, CENPN, TMUB1, TMTC3, USP9X, CADM2, INTS11, GUCD1,
CC2D2B, C2CD2L, CCND3, JRKL, ABCB6, PIAS4, TP53BP1, GSAP, ZDHHC18, UBXN2A, PPM1F, SUN5, KCTD7, RPGR, PYGL, ZBED8L, STK35, PLAGL2, PSMD3, EEPD1, SP2, YTHDF1, PEDS1-UBE2V1, POLR2B, ZC3HC1,
TNNI2, HSBP1L1, APRT, ZNF84, SOWAHC, SAE1, VAMP4, NDUFAF6, SRCIN1, AK7, DYNC2I2, CCDC82, COPG1, MCCC2, PDCD7, DCTN4, TCP11L1, DERL1, MYO1B, ASAP1, CEP112, BUB1B, ATL1, ZNF571, H2BC3,
ITGAV, ACTR2, PWWP3A, OSTF1, HNRNPUL2-BSCL2, UTP18, DOCK7, RC3H2, SGK2, TMEM8B, ZNF550, ZNF830, VPS16, RCC2, CTNNBIP1, MKNK1, GATAD2A, EIF3H, MCU, GTF2A2, SLC35B3, PPM1D, GNPNAT1, MICU3, EEF1AKMT1,
CASP3, FBXO10, RCHY1, SART3, PCIF1, RGL1, POLR2H, EFNA2, TUBE1, COX20, PAXX, IRF2, RPS6KB2, B3GALT6, PPM1H, ASXL1, NEFH, CD46, SMLR1, RWDD4, EBAG9, NDUFA6, RNF214, MYADM, EXOSC1,
SLC29A1, HDGFL2, BRI3BP, ADORA2A, APLF, GNG4, PREPL, NUP42, FRMD8, SEC22B, SCAF8, CCDC85B, SNRPA1, TRIM52, ELOVL2, CREBL2, MAPDA, POGLUT2, YPEL5, OTULIN, ZNF562, MARF1, DEPDC4, WDR20, BMF,
AK1, SPMIP4, DSC2, SARNP, ABCD4, ISL2, SOX9, ZNF321P, SDF2, H2BC4, LMLN, RARS2, SLC35F5, RSBN1, DBNL, TMEM39A, HEXIM1, SLC25A29, ZFP62, GGA1, SLC10A3, UBE2A, MZF1, KIF14, NOTUM,
RICTOR, WDR38, ZSCAN12, GPALPP1, SCN9A, TRIM56, PSMC5, CSTF1, FARS2, HAT1, ZHX2, CELSR3, DELE1, PHF20L1, EEF1E1-BLOC1S5, ENTPD4, MAF1, PLPPR1, PIGC, ZNF10, CKAP2, PANK3, ARL2BP, WNK1, CHPF2,
CNBP, NAAA, KRR1, SPTAN1, PACS2, DBF4B, HELZ, PCNX1, ZNF304, CDC25C, SNX33, INO80B, PITX3, STAT5B, MAFA, ZNF497, MIS12, PCNP, ATXN10, MXI1, TIMM21, GART, TSC22D2, ADAR, POLR1G,
SLC7A11, MAP4K1, PSME3IP1, BLOC1S2, ISM2, ERCC1, PRMT9, MEPCE, ANAPC7, CIMIP5, SEC63, ZC3H11D, UBE2D3, RPL29, PGLS, RYBP, MON2, BRI3, CIC, ZNF787, CAPN5, KNTC1, CFAP418, RDH10, TULP4,
THBS1, AIG1, PRXL2A, DLGAP5, GOLGA5, CDK19, COX18, INO80B-WBP1, SERPINA11, TMEM107, RNF11, SMPD1, AMDHD1, CBX1, THAP11, KIFC3, C3orf38, ACTA2, TLE3, RABGEF1, CHID1, EPRS1, RNFT2, VNN3P, HSPA9,
P3H4, SCLY, TERF2IP, SMARCC1, CHTOP, SLTM, GEMIN5, PIP4K2B, ATG16L2, ZNF398, AXIN2, USP40, TLCD4-RWDD3, MTNAP1, NT5C2, TAF6L, ABI2, INTS9, KRABD3, BIRC6, ACTMAP, NUDT9, HAUS8, WDR25, MARCHF5,
ZNF684, FXR2, SLC27A4, TNFRSF1A, FLOT1, EHMT1, KIDINS220, KHDC4, TASOR2, DPF3, MKRN3, LAMTOR3, MPC2, HNRNPA2B1, RTCB, YARS1, UQCC5, ATXN2, LRRC47, AMBP, NSMCE1, TTC33, MRPL1, MRPS34, MRPL20,
SRXN1, MAP1B, RPL26, GSE1, SNX30, SNX13, SLC44A1, RASSF10, UBTD2, CIAO1, THAP12, MAD2L1BP, SLC35D1, SMIM1, SLC25A17, YWHAH, FAM186A, UBE2S, D2HGDH, RAB11FIP2, AAMP, ZNF221, DNAJC16, CDIP1, PRPF38A,
FOXQ1, RALBP1, SNORC, SERINC1, POMT2, HNRNPUL2, PHF13, DOLPP1, ZNF16, DHRS13, DCTN6, TNKS2, UNC79, ASAH1, VEZF1, CRIPAK, TTC9C, STIM2, RSF1, CCDC71, TRAPPC4, WDR73, YOD1, MRPL52, PHF1,
SDK1, DENND6A, EZH2, FOXJ2, PCBP4, MATCAP2, GADD45GIP1, ZNF670-ZNF695, SLC33A1, AZGP1, UQCC4, USP38, XRCC4, BRPF3, SEPTIN10, RAPGEF1, DESI2, SLC2A4, TSR2, CCDC163, ZNF12, CRKL, FERMT3, RBM12, PTPRN2,
PPP1R14B, MISP3, FOSL2, RPS25, KIFC1, MAN1B1, NHERF2, RAP2C, CINP, ACAD8, ZNF549, TMEM170B, PAFAH1B1, DDX59, RTBDN, CDK11B, SPCS2, RCOR1, PRORP, MBD6, FBXW5, NOL10, PUM1, FNDC3B, CWF19L2,
FUS, SLC15A4, STIMATE, ITPRIPL1, BMPR1A, CA11, ANKFY1, SNX4, ARHGEF18, CHST15, ZNF668, ERF, HMCES, PM20D2, RPS6KA4, DRAP1, MCOLN1, UBE2N, MED1, ANKRD13C-DT, TRNAU1AP, VAPB, GRN, ELAC2, ZNF501,
FBXL14, AP1AR, TMOD3, ZNF319, ATAT1, USP21, TUBB2B, RAB13, RNF168, ZNF26, SLC9A6, UNC80, VMO1, INTS7, SNX5, LMNA, MSMO1, STC2, ABCC12, ACYP1, LAP3, LRRC42, GDF5, RGL2, NOP2,
KBTBD6, BRK1, TNRC18, LRRC8E, HNRNPF, SMDT1, ANLN, REXO5, PHOSPHO2, CEBPZ, EPB41, ADAM9, SCD, MED20, BLOC1S5-TXNDC5, NFKBIE, KLF13, CEP192, TCP1, NUDCD1, ELAVL3, PHLDA3, MTCL2, NDUFA9, TRMT112,
SPPL3, ELP2, WDR7, ASRGL1, CHCHD3, PPIG, SNAP23, ADI1, DNMBP, MNT, FCHSD2, ARMC1, SRC, PPP2R2A, NOP14, UNC13B, RAB28, FBXO31, RNF111, GNAI2, CRLS1, NUPR1, BBLN, DHPS, PIGM,
ITSN1, CHMP4B, MMUT, GRPEL1, KLHDC10, GLCCI1, TRMT6, GGPS1, HNRNPR, BMI1, ARF6, WHAMM, GSTM3, SIK3, NIPBL, SEC23IP, MYO5B, ANKRD28, SHC2, SLC25A12, ZFPM1, PRR11, C6orf136, MAGI1, RNF2,
MBD4, CDK13, NDUFS8, RAB30, EEF1AKMT4-ECE2, NPC1L1, DNPH1, UPF3A, DNAJC17, RAB11FIP3, HDAC5, CCDC186, SCNN1G, DNASE2, GLB1L, ZNF440, CLASP1, ZKSCAN5, ZNF439, THRB, H2AZ2, TOMM40, TAX1BP3, CMAS, NCAPD2,
ZNF426, TPR, AMT, PUS1, SEPTIN9, MEF2D, NDUFAF1, NR2C1, APEX1, FLAD1, ZNF281, LRRC1, TWF2, SPOPL, JPT2, SLC9A8, ERC1, SLC25A28, PLCXD2, RPP25L, HIF1A, LARP7, TINF2, PHF6, WDR37,
IARS2, ZNF749, TRPC1, TRMT61B, FAM204A, MTTP, TINAGL1, COX7B, THUMPD1, MPND, BPTF, IMMP1L, CAPZA1, MICOS10, KIF21A, ZNF503, CNPPD1, KLRG1, TRIB1, DHODH, C2orf92, ANKRD23, ZNF740, PIK3R4, SNRPB2,
ABLIM3, AJAP1, HDHD3, ZNF816, PARD6A, C2, SYNJ2BP, MED6, GLG1, FLYWCH2, RWDD1, ZFAT, GATB, AGPAT3, PIEZO1, SHOC2, TMEM212, LAS1L, TOX4, REXO1, KDM6A, DNAAF10, NME6, RAB12, PTPDC1,
HNRNPDL, SAMD10, BAD, RPL35A, C8orf82, RRP8, AASDH, SQLE, RRN3, HSDL1, UBFD1, PPP1R7, ZFP69B, MAP1LC3B, SLC25A51, TFIP11, TRAPPC6A, SLC68A1, CROT, HTR1A, GGT7, USP36, MIPEP, ACBD7, KIF2C,
FAM187A, TMEM106A, HYKK, PDAP1, GYS1, CCDC92, IRAK1BP1, EIF3G, EEA1, ALOXE3, RABGGTB, PKMYT1, NQO1, GARRE1, HAUS5, POLR3F, TASOR, ALMS1, ZBTB6, ASH1L, UNC45A, PUS7, PDXK, TYSND1, TMEM135,
CELF1, SDE2, TSPAN10, SAFB, OSER1, SUPT3H, NAT8, FBXO43, SFT2D1, TGIF2-RAB5IF, CKLF, EVL, DCLRE1A, RUVBL1, MVD, NSMF, MED31, ATXN7L1, CNOT4, RAB8B, DAB1, GHSR, ACIN1, SLC28A1, TSNAXIP1,
NAPB, SOCS5, FN1, TTC39B, RAP1GAP, COG3, APAF1, ZNHIT3, STK32C, MRPL51, SPEF1, KCTD14, TRUB2, TERT, POLDIP2, THAP1, RAB21, PLEKHG2, PCED1A, TGFB1, TMED9, ASL, KIF26A, PPP6R3, PINK1,
DPY19L4, NUBP2, NUP85, ACADSB, RPL34, ZNF569, TMEM141, FBXO4, VPS37C, PRUNE1, GINS1, MYORG, SOBP, ZNF296, NRL, NCOA4, ZNF775, TNFAIP3, PRKACB, VPS9D1, STAU1, TBC1D32, FLCN, METTL23, MRPL43,
ATXN1L, HSF2, SLC2A10, XTBD1, ZNF277, SMAD6, CEP95, MAPK14, PWWP2B, ZBTB25, RING1, MPV17L, RAB22A, MSX1, EIF2B1, REL, DAZAP1, CDADC1, MIER1, MAEA, CDS1, DPP3, ADAT2, CARHSP1, SLC17A1,
GPSM3, RAB34, VARS2, LSM4, VWC2L, DDX25, ANXA2, EHHADH, CMC1, ESR2, HAUS2, GEMIN2, SUMO2, PSMA1, FRMD3, FAAP24, BORCS7-ASMT, TBL3, RPS6, ATP6V0A2, CERK, HMBOX1, SLC12A2, SETD1B, UTP6,
GNA11, ACBD3, ELOB, TMEM41A, KLHL24, PHYH, RTCA, GPN2, ZNF354B, PATL2, UBE3B, ETFRF1, RNF151, CPNE2, BAMBI, FUT4, BUB1, BIVM, RNF41, CCDC93, DSCC1, ZNF808, ADCY10, HIGD1A, SGK3,
FBXO46, RBX1, UBXN7, ADGRG6, OTUD1, KICS2, DYNC2I1, AURKAIP1, ZNF230, NOL9, TMX3, DAXX, SLC6A9, ERVK3-1, BMP2K, ZNF117, SLC39A9, TBC1D13, PUSL1, SAYSD1, HCCS, ADCY6, ARRDC3, RAD51AP1, YTHDC1,
PEX10, FPGT, MKKS, TMEM181, IFT81, GLA, EEF1A1, PSIP1, XBP1, RBM25, CYB5D2, PHYKPL, C2CD5, LY75, NICN1, PYGB, FBL, MBLAC2, UBE2G1, ACAD9, TTC21A, HOXD1, GLI4, EXOC6B, PDZD8,
SPECC1L, GALR2, SWT1, CDC25A, ILK, FOXA3, DIAPH1, ZNF432, ACAT1, LSM14B, MT1F, SRD5A1, NBL1, ZNF189, CKB, DDX46, MGRN1, THOP1, MTUS1, HILPDA, PSMA2, RNF181, CCNI, RPS23, CHCHD5,
TINAG, RAB4B, GRPEL2, CYB5B, NIT2, GTF2E2, BARD1, PUS3, YAE1, ANKRD18A, CCDC90B, WDR90, FAM131A, N4BP2L1, HRAS, PLCH1, DIMT1, NYAP1, MLF2, DHX33, ADGRF3, TPGS1, YTHDF3, CHMP1A, YRDC,
SLC26A6, CENPA, IPO4, SENP7, PROKR1, ACSL4, TMEM44, NSA2, HNRNPLL, UGGT1, WDR19, ORC2, MAPK9, CANX, KANSL2, YKT6, ERO1A, SMAD3, CCNG2, LDLR, PIH1D1, SLC25A10, NOB1, ALG3, BAG3,
NEMF, YWHAZ, CHN2, MAPK1IP1L, ZBTB20, DYNLL1, PBX2, LCORL, FAM149B1, RPS19BP1, CTBS, RWDD3, ZG16B, KAT14, RHPN2, IKBIP, CST9, OFD1, PTDSS1, HDIP1, TANGO6, TMEM53, NBPF1, PDHA1, SLC27A2,
NELFCD, SLC39A14, IFT52, NACC2, PKIG, ATR, EIF2AK1, RTN4RL2, MCL1, IMMT, FOXA2, ADCY9, PFDN6, RINT1, ALG11, CACTIN, GORAB, POLK, GPR108, SLC10A7, PPRC1, MEGF8, ACP6, NDUFA11, MED29,
SF3B1, DUSP9, C1orf74, CD320, RARS1, ITGA6, BANP, DFFA, MYO6, PPP1R3G, ZDHHC6, ZC3HAV1L, BOLA3, TMEM50B, SLC25A36, FZD4, MICOS10-NBL1, ANGPTL8, EXOC8, UBA2, EXOC4, MACROD1, MTF1, ASPH, CAP1,
CEBPB, ZNF768, ZNF629, NEK5, FRG1, DPM3, ALG2, ZNF551, SLC25A5, DCAF7, ARID4B, AGL, TTC1, BCCIP, MRM1, HSPB6, DORIP1, THSD8, DEXI, SEC14L5, DERL2, XKR9, DCAF11, SELENBP1, RFESD,
ZBTB35, ANXA11, CTCFL, DCPS, LRP11, NUP93, HDAC11, WDR12, TEX9, CENPB, HYCC1, PIK3C2B, NUP107, RPRD1A, SNX18, ABCC2, ASGR1, PIEZO2, TBC1D10B, CITED2, YWHAB, FKBP7, MND1, TMEM203, ZFPL1,
YES1, SH3BGR, GAPDH, FAM193A, TENT4A, TEX261, ARMCX5, ZNF555, SUV39H2, RPS6KC1, CILK1, RRAGA, PPIA, RGS9BP, PFN1, CCDC124, KAT2B, DDX21, TOP2B, SANBR, DDX19A, TXNDC5, MYO19, ZNF283, CDH15,
H2AC21, POLR2D, DIAPH3, ALG8, PIGN, ZNF682, FMR1, DET1, BAX, C2orf81, FBH1, SLC25A33, ABT1, ATP6V1D, ARL14EP, AASS, CYBC1, DYNLRB1, CCDC40, FAT4, CATIP, CCNE2, PXK, GPD1, ZBTB17,
ICE2, MAN1A2, CYBA, MAK, HACD2, CLIC4, ZBTB3, PCBP2, ABAT, SPTBN1, MRPL32, GFM2, MRPL13, RAB5C, DKKL1, INPP5F, ETV3, FAM120AOS, CYTH3, SRPRA, ZNF691, UBE2J1, ARHGAP22, TEX2, NFKBIB,
CLDN25, GMDS, PAN3, HGH1, KIAA1549, KIAA1671, TBC1D22A, DUS2, DNM1L, EIF4H, ERCC8, MRPS10, ZNF282, CNNM3, NEK10, RHPN1, RSL1D1, R3HDM2, SCPEP1, VPS39, TMEM106C, GCA, GAN, INPP5B, UBAC2,
RPL13, LPIN2, TRIM27, ITPR2, CISD1, TRIM4, ATG4B, CLTA, BCAS3, CCNJ, CDK11A, PERP, FOXRED1, HECTD3, GPN3, KANSL1L, MRPS16, CYP2R1, ZNF558, JUND, TIMM17B, GOLPH3L, CRTC2, PLPP1, ZC3H18,
GTF2H1, ARID4A, UTP3, C2orf42, RNF34, PYCR3, SMPD3, LRIG3, CENPI, ANG, LONP2, U2AF2, RPL36AL, CRPPA, LCA5L, HLA-C, ORMDL3, ENTPD7, CNOT2, USP46, ZNF587B, NUSAP1, ATP8A1, FANCB, PARP16,
MRPL10, APBA3, UTRN, MINDY1, TXN, DNAJB14, FGFR3, CDC27, TOP3B, ZSWIM9, OIT3, IWS1, MRPL18, RAD51AP2, ARPC1B, SMIM29, EIF2S1, SIGMAR1, TMEM245, SH2B1, MAGOHB, ZNF488, TDP2, BSG, SKA1,
TXLNA, LRP6, MYO18A, DPH7, RPL10A, COA7, PEX3, CFAP53, MAPRE1, RNH1, ZBTB41, SERPIND1, MRPS17, RAB4A, TP53, SUGCT, CLK2, KLHL36, PSRC1, ANAPC15, IRAK2, ZNF354A, LMNB1, ARMH3, MX1,
TNRC6C, EEFSEC, TIMM13, WDR62, TARS2, PTPN6, RANBP10, CHCHD2, DUSP11, LLGL2, PDSS1, APTX, CCDC157, MED15, DUSP14, WDR1, TOMM5, API5, DNAAF1, TTC3, NAB2, KCNJ11, LCN12, ZNHIT1, NCBP2AS2,
NHLRC1, E2F1, ZNF227, PNN, GDPGP1, MTRES1, TMEM115, ABCD3, ZNF594, TRAM1, PPP2R5A, KIAA0319L, ANKRD2, FBXO22, TTC14, NEK7, SCRN3, PET117, PARS2, ZSWIM1, LOC730098, ZFP2, ZBED4, FIGN, MTFP1,
RIMKLA, CYB5R4, DNAI4, ABCA7, BEND3, BRIX1, NDUFS4, TNKS, NUDT1, FDPS, TSEN54, ZNF514, CFL2, PDF, SPG7, ZC3H12A, CENPO, KATNAL1, SOAT2, ZNF687, GATD1, NICOL1, CHMP4C, PHF5A, ARHGAP12,
TTYH3, HOMER1, RAD18, PAK2, RPL24, PSMB4, HOOK1, ADAP2, FKBP2, IBA57, SLC25A25, GRB2, SRSF3, ZGRF1, DNAJB9, RRM1, ZMYM2, POGK, KRCC1, NPAS2, GTPBP8, LRRC23, CLASP2, RNF144B, PRKACA,
SPAST, ZNF527, TTC38, U2SURP, MRPL4, APOB, SLC30A1, KRI1, MRGBP, RANBP9, NEK4, LRRC75B, GET1, NOP10, JAK2, STARD7, DUSP7, ZNF253, MRPL28, SLC17A2, RB1, LIX1L, COMMD2, SURF6, PSMC3IP,
IQGAP3, SLC12A6, PLS1, THADA, DPY19L3, LTN1, NUP210, INKA2, SH3BP2, NRF1, KIFC2, JMJD4, AGPS, ASCC3, ZNF772, ZFAND2A, SAAL1, NME7, GLDC, DENND4A, ENPP1, ATN1, SPATA1, TCF7L2, ZNF300,
KANK2, TOP1, ATRAID, KSR1, INVS, TEF, ZNF384, TXNL4A, CUL4A, RND2, EXOC3L1, MTRF1L, VPS33B, ASB6, ANGPTL4, CHAF1A, PEG3, PLA2G15, CDK2AP2, ACD, ZNF335, URB1, DENR, APOC1, SERPINE2
